RAS-associated autoimmune leukoproliferative disease
Homo sapiens, Orphanet rare diseases and associated genes

RAS-associated autoimmune leukoproliferative disease (RALD) is a rare genetic disorder characterized by monocytosis, autoimmune cytopenias, lymphoproliferation, hepatosplenomegaly, and hypergammaglobulinemia.

Identifier: ORPHA:268114
Parent terms: is a Inherited cancer-predisposing lymphoproliferative syndrome; is a Immunodeficiency syndrome with autoimmunity; is a Lymphoid hemopathy

Associated genes (2):
- KRAS (KRas proto-oncogene, GTPase): disease-causing somatic mutation(s), PMID:21079152
- NRAS (NRAS proto-oncogene, GTPase): disease-causing somatic mutation(s), PMID:17517660 PMID:21079152
